# ZNF331 (zinc finger protein 331)

Organism: Homo sapiens
Source: ChEA3 tissue library, upper GI
Content: genes co-expressed with the factor in samples of this tissue

Co-expressed genes (300):
RAB28P3, RAB28P2, RP11-561N12.6, RP1-13D10.3, UBE2NL, SLC6A5, SPTB, ALDOAP1, CCDC188, RPL23AP73, C6orf52, IPO8P1, CCL25, TIGD4, RP13-650G11.1, RP11-745A24.1, HNRNPA1P5, RPL37P3, ZFR2, DUSP8, NRBF2, RP4-657E11.10, AC005300.5, MFSD1P1, C5AR2,
TPM3P6, ATE1OSP, SLC29A4, AC019097.7, MRPS31, RP11-15E18.5, GUCY1A1, USP9YP4, JAKMIP1, TSBP1, EPHA5, RPS20P22, SCAND1, TRAV39, TAS2R12P, NRBF2P4, RBM17P3, ETV7, SLC5A7, MYADML, SETP21, RPL17P49, CLEC2D, FBLL1, ISLR2,
ARGFXP1, FSTL5, DCDC2C, RNF112, MAST1, CYP51A1P3, AC241377.1, CNBD1, SLC6A2, RPL12P16, SV2A, AC004386.4, KCNIP1, GTF2IP3, HNRNPA1P23, ZNF209P, CTB-187L3.1, SCN1A, LONRF2P2, SYCE1, NUDT19P5, IGHV3OR16-13, RP11-259G18.1, AC027612.4, LSM7,
RP11-341D18.5, PHOX2A, DNASE1L2, RP11-198M15.1, ASNSD1, RP1-47A17.1, LYRM9, CEACAM3, FRG1FP, DPH3P1, ACAN, AC005795.1, ABC13-47488600E17.1, CGRRF1, RP13-383K5.4, FTH1P23, RP11-557J10.3, PRORSD1P, ATP5F1AP2, DENND5B, STAG3L5P, SPN, RP5-875O13.7, PIH1D1, CTC-429P9.4,
GCM1, MTND1P9, ADGRD2, ZSCAN4, HNRNPMP1, RPL12P23, ASTN1, RPRD2, LARP4P, AC073072.1, ZKSCAN8P1, CNTNAP1, EPM2AIP1, MAP2K4P1, SYPL2, DISP3, GDF9, PBX2P1, PRAM1, CH17-60O17.7, HERC2P8, CR769776.3, CR848007.5, TCF7L2, ABAT,
POMC, HERC2P5, TBC1D24, CTD-2370N5.3, NRXN2, CIBAR1P1, RP11-497H16.8, FGF13, TMPRSS6, GSTT4, VKORC1, LATS1, RPSA2, PAFAH1B3, BRI3BPP1, FRG1GP, NOX3, MT3, KCTD16, NCKIPSD, INSL3, TOX2, PCDHA13, PAEP, VSIG8,
CLVS1, FKBP1C, CTSF, ZBTB38, TMEM267, HOXB13, WFDC11, NOP56P1, VWC2L, ACRV1, ZNF471, KLRG1, HSPB2, GRIA2, SFI1, ZNF493, RWDD4P2, GPAA1P2, SMPD4P1, BEND5, IL6STP1, RPL34P1, ACBD7, ANKRD36B, SLC25A1P5,
RP11-307E17.11, SLC25A30, ZNF45, RP11-10G12.2, BRK1, CAMK2N1, BICD1, THOC1, LDHAL6CP, BNC2, SLC25A27, APOC1P1, TCL1A, RPL23AP66, CD70, CCDC144BP, REEP1, NPFFR1, ST18, TSPAN7, HNRNPA1P6, OXLD1, RUNX1T1, BNIP3P37, RAD52,
SLFN12L, RAC3, ILDR2, ANKDD1A, C2orf80, XKR9, H2AC7, SIGLEC8, LIN28A, ANKRD45, PEBP4, RUNDC1, ALDH7A1, DNAAF6, SCD5, ZCCHC12, KCNV1, TMEM131L, USP32P1, ANKRD13B, MYRFL, POU3F1, HEATR6, DNMT3A, IKZF1,
PIGV, ALPK1, CCL16, RP3-468K18.7, AC008565.1, MTND1P8, ADGRF5P1, WDR97, C2orf81, FITM2, SGSM1, ZDHHC15, LRGUK, KCNMB2, WNT2B, RP11-173M1.5, ARB2A, YTHDC2, ACTR3B, POLR2J, AGPAT4, RPS7P14, TPD52L1, ZNF329, METTL16,
TSGA10, TIMM8B, KHDRBS3, RP11-722G7.1, EFCAB13, IFIT5, IGHD, CCDC38, RHOXF2B, SELENOK, HMX2, NOL4, ABCA17P, SLC22A16, TUBA4B, CNTNAP4, TNFRSF17, RP11-195F19.5, NCKAP5, CDH13, TRIM27, RP11-531F16.3, IGKV1-9, NSG2, F5,
RP11-358L22.2, SRGAP3, ZFHX2, AC254788.1, METTL21EP, RP11-255B23.1, TRIM9, TMC2, ZBTB8B, NT5M, NEDD4L, SMNDC1, RP11-40B20.1, EDC3, KIAA1958, KIF3C, RP1-296G17.3, MROH7, TEX13C, ZNF8, SYT5, CTD-2312P21.1, SARDH, CAPN10, PSMD9
